Organism: Mus musculus
Source: Enrichr library MGI Mammalian Phenotype 2017
Set type: genes associated with a phenotype

Genes (10):
- Aldh1a2 (aldehyde dehydrogenase family 1, subfamily A2)
- Cxadr (coxsackie virus and adenovirus receptor)
- Tbx1 (T-box 1)
- Nf1 (neurofibromin 1)
- Nkx2-5 (NK2 homeobox 5)
- Osr1 (odd-skipped related transcription factor 1)
- Snai2 (snail family zinc finger 2)
- Tbx2 (T-box 2)
- Tbx3 (T-box 3)
- Tmod1 (tropomodulin 1)

Gene set: MP:0006107 abnormal fetal atrioventricular canal morphology
